PD054318
Homo sapiens, Probes & Drugs

Targets (17):
- ALOX12 (arachidonate 12-lipoxygenase, 12S type): biochemical pActivity 4.55
- CYP2D6 (cytochrome P450 family 2 subfamily D member 6 (gene/pseudogene)): biochemical pActivity 4.5
- HSD17B10 (hydroxysteroid 17-beta dehydrogenase 10): biochemical pActivity 5.9
- PHKA2 (phosphorylase kinase regulatory subunit alpha 2): biochemical pActivity 5.3
- ALOX15 (arachidonate 15-lipoxygenase): biochemical pActivity 6.1
- CYP2C19 (cytochrome P450 family 2 subfamily C member 19): biochemical pActivity 5.5
- NTMT1 (N-terminal Xaa-Pro-Lys N-methyltransferase 1): biochemical pActivity 6.34
- ADORA1 (adenosine A1 receptor): biochemical pActivity 5.55
- DDAH1 (dimethylarginine dimethylaminohydrolase 1): biochemical pActivity 4.88
- PKM (pyruvate kinase M1/2): biochemical pActivity 4.6
- TP53 (tumor protein p53): biochemical pActivity 4.8
- THPO (thrombopoietin): biochemical pActivity 5.6
- CHRM1 (cholinergic receptor muscarinic 1): biochemical pActivity 5.1
- REP: biochemical pActivity 6.18; cellular pActivity 6.6
- CYP2C9 (cytochrome P450 family 2 subfamily C member 9): biochemical pActivity 5.7
- CYP3A4 (cytochrome P450 family 3 subfamily A member 4): biochemical pActivity 4.5
- CYP1A2 (cytochrome P450 family 1 subfamily A member 2): biochemical pActivity 5.3
